GO term: catalytic complex
Species: Xenopus tropicalis
Database: Gene Ontology annotations
Description: A protein complex which is capable of catalytic activity.
Identifier: GO:1902494
Synonyms: enzyme complex
Parent terms: is a protein-containing complex
Child terms with annotated genes: phosphopyruvate hydratase complex (3); histone deacetylase complex (49); telomerase holoenzyme complex (8); proteasome core complex (18); guanylate cyclase complex, soluble (4); 1-alkyl-2-acetylglycerophosphocholine esterase complex (2); phenylalanine-tRNA ligase complex (2); endopeptidase Clp complex (1); aminoacyl-tRNA synthetase multienzyme complex (9); glutamate-cysteine ligase complex (2); dynein complex (42); beta-catenin destruction complex (6); glutamyl-tRNA(Gln) amidotransferase complex (3); box H/ACA snoRNP complex (4); SUMO activating enzyme complex (2); ribonuclease H2 complex (3); DNA helicase complex (2); elongator holoenzyme complex (5); tricarboxylic acid cycle heteromeric enzyme complex (9); proton-transporting ATP synthase complex (17); cytochrome complex (31); gamma-secretase complex (4); catalytic step 1 spliceosome (5); catalytic step 2 spliceosome (46); phosphopantothenoylcysteine decarboxylase complex (1); tRNA-splicing ligase complex (7); glucosidase complex (2); phosphatase complex (36); ATPase complex (88); methylcrotonoyl-CoA carboxylase complex (2); endonuclease complex (28); exoribonuclease complex (17); GTPase complex (34); peptidase complex (75); oxidoreductase complex (109); transferase complex (610); DNA repair complex (5)
Aspect: cellular component
Further genes annotated only to more specific terms: 1154
Evidence codes: IEA electronic annotation

Genes annotated directly (3):
- dars1 (aspartyl-tRNA synthetase 1): part of, IEA
- eef1e1 (eukaryotic translation elongation factor 1 epsilon 1): part of, IEA
- rnf168 (ring finger protein 168, E3 ubiquitin protein ligase): part of, IEA
